Organism: Homo sapiens
Source: Orphanet rare diseases and associated genes

Associated genes (1):
- XYLT2 (xylosyltransferase 2): disease-causing germline mutation(s) (loss of function), PMID:26027496

Disease: Spondylo-ocular syndrome
Spondylo-ocular syndrome is a very rare association of spinal and ocular manifestations that is characterized by dense cataracts, and retinal detachment along with generalized osteoporosis and platyspondyly. Mild craniofacial dysphormism has been reported including short neck, large head and prominent eyebrows.
Identifier: ORPHA:85194
Parent terms: is a Syndromic microspherophakia; is a Primary bone dysplasia with decreased bone density; is a Multiple congenital anomalies/dysmorphic syndrome-intellectual disability; is a Genetic multiple congenital anomalies/dysmorphic syndrome-intellectual disability; is a Syndromic genetic cataract; is a Rare disorder with progressive vitreoretinopathy disorder as a major feature; is a Syndromic cataract
